Organism: Homo sapiens
Source: ChEA3 tissue library, skin
Content: genes co-expressed with the factor in samples of this tissue

Co-expressed genes (300):
KMT2D, NPIPB4, WNK1, HECTD4, GATAD2B, KMT2A, PRRC2C, ATXN7, RBM33, RP11-274B21.1, VN1R21P, SPEN, ZZEF1, ANKH, NFATC3, VPS13D, FKBP1AP2, EP300, NOTCH2NLA, NPIPB5, CCDC3, CSF1R, RP11-486B10.4, SMG1, MED13L,
MLLT6, TET2, KMT2C, KIAA1217, POU2F3, MYCBP2, SPDYE16, ABI3BP, FMNL3, AKAP13, KAT6A, SPDYE2, SIK3, MRTFB, SRRM2, CLEC16A, SYNE2, HUWE1, BACH2, CD74, UTRN, SOSTDC1, LRRC37A2, ASH1L, WDR74,
RBM5, RP11-155N3.4, PCGF3, CIITA, ANKHD1, RAB11FIP1P1, SMG1P3, ZMIZ1, SLAMF8, ARHGAP32, RREB1, AIG1P1, CASZ1, EMP2, BPTF, TRRAP, CECR7, ANK3, NIPBL, TNRC6B, NLRC5, MARF1, CDH22, NBPF19, NCOA6,
TIGD1, CLASP1, ZNF652, UBQLN3, OR6W1P, NUP214, NCOR1, ACSF3, ARHGAP30, REL, IGHEP2, LTB4R, MAVS, ATF7, PPP1R12B, WBP1LP1, ITPR2, PRDM2, DDX17, TUBB8P11, PPP1R13B, CFLAR, MACF1, SLCO2A1, SMG1P1,
GLI3, IKBKB, TRIM66, HTT, MTCL2, NCOA1, FOXN3, STAG3, APOL4, MTHFD1P1, CD163, SRCAP, TMEM131, RNF213, TRPV6, TRAPPC9, ERHP2, RP11-572H4.1, TUBB1P2, AC009060.1, LGR5, MEF2A, RNF152, NPHS2, PYY3,
TNS1, SP1, TSHZ2, HLA-DQA1, PDSS1P1, AC011431.1, RP11-797H7.1, NPIPB3, RP11-459O16.7, ZNF354B, RASGRP1, GS1-115G20.2, AC104058.1, CREBBP, DIDO1, MPEG1, TBC1D8, LRIG3, TACC2, WDFY2, LHX2, GABRE, HERC1, ELMO1, NFAT5,
CD5, OR52B6, PARP8, KDM2A, TRAJ30, NUTM2D, PARM1, ATXN3, TSPY3, PIK3R5, SSH2, SLCO2B1, KDM3A, NR2C2, LDLRAD4, HIVEP1, AC005588.2, AC011242.5, RFX7, NUTM2B, TMEM63A, LRRC37A4P, JAML, FOXK1, NCKAP1L,
CDK12, DNAJB8, USP17L9P, H6PD, POGZ, WDFY3, ATP11A, PARVG, GTF2I, WASH5P, PLCB2, ZNF638, WDFY4, LNPEP, IL10RA, FANCC, FMNL1, LAPTM5, OMP, NCOR2, ARHGEF12, GARIN6, PDZD2, STARD9, PEAK1,
FAM166AP3, MTRNR2L6, MRC1, CASP14, NFIC, MTRNR2L2, ALOX5, DOCK8, SETD5, CARINH, RALGAPA2, ITSN2, FCGR2C, HIVEP2, FGD3, NKTR, FNBP1, PRKCH, OR7E89P, UBR4, LENG8, TSKU, AC115115.4, BOC, PTPN3,
TRAF1, RALGAPB, BIRC3, VAV3, PARP6, TRIM56, FAT2, RP11-384D10.1, PLEKHM1P1, ZFHX3, SIGLEC1, ARID1B, HDAC4, RXRA, ARHGDIB, OR7E7P, AKNA, RASSF5, IKZF1, ADCY7, RP11-434C1.5, WDR7, TENM4, PNRC1, IQSEC1,
TRAF3IP3, PHLDB1, SFSWAP, ELK4, TAOK1, RASA4, NEO1, NOTCH2, GSDMC, B4GALNT2, FAM186B, LCP2, TLE3, ZMIZ2, CTNND1, RPRD2, KSR1, RP11-206L10.2, PHF21A, PLXDC2, NUMA1, SYNRG, ARHGAP25, ALDH3A2, RP5-884C9.3,
DUOX1, CEP350, ERVW-1, PHF12, PIK3R6, PLA2G4F, MPV17L, RP11-188C12.2, SRSF5, SPI1, RAPGEF5, EVL, THSD7B, GAPDHP53, CD3E, KIAA1671, SLC2A3P1, ACVR1B, ARHGEF9, CBFA2T3, TRAJ19, DIP2A, NAIP, ARID1A, RP13-228J13.10

Transcription factor: HIVEP3 (HIVEP zinc finger 3)
